Gene list: Marinesco-Sjogren syndrome
Species: Homo sapiens
Database: Enrichr library Rare Diseases GeneRIF Gene Lists
Set type: genes associated with a disease
Resource: https://www.ncbi.nlm.nih.gov/gene/about-generif

Genes (228):
ABCB7, ABCD1, ACTR2, ACTR3, ADORA2A, AFG3L2, AGTR1, AMPD2, ANO10, ANP32A, APEX1, APLP2, APOA1, APOB, APOE, APTX, AR, ATM, ATN1, ATR, ATXN1, ATXN10, ATXN2, ATXN3, ATXN7,
ATXN8, ATXN8OS, BEAN1, BECN1, C9orf72, CACNA1A, CACNA1G, CALB1, CAPN1, CASK, CCDC88C, CD40LG, CNTN4, COIL, COL18A1, COQ8A, CSNK2A1, CSNK2B, CTCF, DAB1, DARS2, DDHD2, DMPK, DNAJC3, DNM1L,
DNMT1, E4F1, EEF2, EIF2B1, EIF2B2, EIF2B5, ELOVL4, ELOVL5, ERDA1, ETS1, EXOSC3, FAN1, FBXO41, FBXW8, FGF14, FGF21, FLVCR1, FMR1, FOXO4, FTMT, FUS, FXN, GBA1, GBA2, GBE1,
GFAP, GJB1, GOSR2, GRID2, GRIK2, GRM1, GSTO1, GSTO2, H2AX, HAP1, HAX1, HFE, HGF, HMGB1, HNRNPA2B1, HSF1, HSPA1A, HSPA4, HSPA5, HSPA8, HSPB1, HSPB2, HTT, IFNB1, IFNG,
IL1A, IL1B, IL6, INPP5K, ISCU, ITPR1, JPH3, KAT2B, KCNA4, KCNC3, KCND3, KCNN3, KLHL1, KPNA3, LONP1, LRRK2, LY6E, LYRM4, MAP1B, MAPT, MARCHF5, MIR144, MIR25, MLH1, MRE11,
MT-ATP6, MT-ATP8, MT-CO2, MT-ND1, MT-ND3, MT-TK, MT-TL1, MTHFR, MVK, NEDD4, NFE2L2, NFYA, NKX6-2, NOP56, NPTX2, NPY, OGG1, OPTN, PARK7, PARP1, PDYN, PEX10, PEX6, PICK1, PIP5K1B,
PLEKHG4, PMM2, PMPCA, PMS2, PNKP, PNPLA6, POLG, POLR3A, PPARG, PPARGC1A, PPP2R2B, PRKCG, PRKN, PSEN1, PSMC5, RAI1, RARS2, RBM17, RELN, RNF126, RNU12, SACS, SAR1B, SCA18, SCA20,
SCAR3, SEPSECS, SETX, SIL1, SLC1A3, SLC52A2, SLC6A3, SNCA, SNX14, SOD2, SPG7, SPTAN1, SPTBN2, SQSTM1, SRC, SRF, STUB1, SUMF1, SUMO1, SYT14, TAF1, TARDBP, TBL1XR1, TBP, TCERG1,
TDO2, TDP1, TFAP2A, TGM2, TGM6, TMEM240, TNF, TNNI3, TNNT2, TP53, TPP1, TRPS1, TSEN54, TTBK2, TTC19, TTPA, TWNK, UBE2E1, UBE2K, UBQLN2, USP22, VAMP1, VCP, VLDLR, VTRNA2-1,
WWOX, ZNF350, ZNF592
